LINC00971
Homo sapiens, Enrichr library lncHUB lncRNA Co-Expression

Set type: genes whose expression correlates most with the named gene across public RNA-seq samples
Resource: https://amp.pharm.mssm.edu/lnchub/

Genes (100):
AMHR2, ANKRD33, ASH2L, CATSPER4, CATSPERG, CDCP2, COQ10A, CPEB4, CSF1, CTSA, CYLC2, DAND5, DAOA, DEFB118, DLK1, DUSP15, EDA, FAM221B, FDXR, FSD1L, GDF11, GOLGA6B, GOLGA6C, GOLGA6D, GOLGA8F,
GOLGA8G, GPR61, GRAMD1B, GSTA5, GSTT4, H3-7, IGFL4, ING2, ISCU, JAZF1, KBTBD8, KCNH2, KCNT1, KLHDC8B, LILRB5, LONP1, LRCH4, MGAT4D, MND1, MYBPC3, NFILZ, NOS3, NPTX2, OR12D3, OR2B3,
OR2M3, OR2M4, OR4K2, OR4K5, OR5W2, OR6C65, OR6S1, OR9Q1, PCDHB1, PCIF1, PDP1, PEG3, PNLIPRP3, PPP5C, PPP5D1P, PROP1, RASGRF1, RASSF8, RBM19, RESP18, RNASE11, RTBDN, RTL5, SLC19A4P, SLC27A6,
SLC35G3, SLC35G4, SLC35G5, SLC36A3, SLC41A3, SMIM10L2A, SMIM10L2B, SPATA3, SRRM3, STAR, STKLD1, SULT2A1, TAAR5, TMEM225, TRIM50, TRIM74, TRPC5OS, TSPYL2, WHRN, ZDHHC19, ZIM2, ZIM3, ZMYND8, ZNF275, ZNF728
